Organism: Homo sapiens
Source: ChEA3, Enrichr query co-occurrence library
Content: the 300 genes that most often appear with the factor in gene lists submitted for enrichment analysis

Co-occurring genes (297):
BCL11A, MYT1L, GRIN2B, TCF7L2, SCN2A, GABRB3, FOXP1, DSCAM, JPH3, CACNA2D3, SATB2, NUAK1, SLC6A1, GRIA2, CACNA1A, NRXN1, ANK2, SYT1, MYH10, ATP1B1, KCNQ2, FOXG1, BRSK2, RIMS1, FEZF2,
TRIO, DNMT3A, PTEN, NCKAP1, RNASE12, STXBP1, MEF2C, CUL3, NR4A2, SPARCL1, NR2F1, NFIB, MED13L, KDM5B, CREBBP, ARID1B, COBL, KMT2C, NEUROD6, TBL1XR1, LHX2, ANKRD11, KDM6B, SCARA3, ASH1L,
CHD6, ADNP, ZIC1, EP300, KMT5B, ZBTB18, CHD2, MEIS2, LPAR1, GAD1, SMARCA4, ERBIN, TNRC6B, BHLHE22, DYRK1A, EGR1, NRN1, MYO9B, CSNK1E, NEUROD2, NEUROD1, NCOA3, DLX1, SCUBE1, NFIX,
CCK, PHF2, AGAP2, KMT2E, SETD5, P2RX5, MRTFA, AXL, NFIA, POGZ, AHDC1, CCSER1, SLC17A7, SRRM2, ATP2B4, ACHE, GPRIN1, SPAST, FBXO11, ELAVL2, RANBP17, SOX11, FOXP2, BCL11B, BHLHE40,
ATP1A1, OTX1, SERPINB8, CDC42BPB, DIP2A, ABR, FOS, CADPS2, ARHGAP5, DPYSL2, INTS6, GRIA1, RAPGEF4, PAX6, TAC1, SUCLG2, RFX7, EOMES, GRIN2A, DLX2, KLHL14, SCN1A, MBD5, PKN1, GABRB1,
EMX1, NR3C2, SRCAP, CTNNB1, MAPT, KCNMA1, SLC12A5, PLPPR3, OLFM1, HHAT, PRDM8, BDNF, SOX2, NPTX2, NPTX1, PCOLCE, ARPP21, GAD2, SNAP25, RELN, NPPC, LHFPL3, WDFY3, NINL, ZBTB16,
CACNA1E, PCSK2, SOX5, PBX1, OSER1, PCDH8, ELAVL4, NTNG2, CPAMD8, CHD3, RORB, EPHA4, POU3F3, STMN2, NEFL, CDH19, S100G, SLC30A3, LINGO1, EGR2, SLC17A6, GIGYF1, DLX5, CELF4, RGS2,
SLC1A2, SHANK2, IGSF21, CUX2, RBFOX1, PRKCB, NGEF, FGFR3, OTX2, CACNA1G, MTCL1, ISLR2, PCDHA@, IL17RA, RPRM, POU3F2, INA, NR2E1, RGS4, RSPO2, DDR2, PXDN, STX1A, VSNL1, CAMK2A,
NCOA6, CTCF, DLGAP2, KAT2B, TSHZ3, NR2F2, GRIK3, GABRA1, SARM1, DLGAP1, TRAF3, HOOK1, PLA1A, WNT7B, PTPRT, INSM1, OPCML, DCLK1, EPHA7, MEIS1, ID4, EGR3, KDM4B, NNAT, CALB2,
TCF7L1, CPLX2, KCNC1, GAP43, EMX2, ESRRG, ZFHX4, CAMK2N1, VGF, HCN1, ONECUT2, SEZ6L, CNTNAP2, EBF3, ANK1, ZFHX3, UBA2, RGS7, CDK5R2, RORA, PPM1D, MPPED1, LGALSL, ADCY1, EBF1,
KCNF1, NEFM, NR4A3, PTPRM, LAMP5, RASGRP1, HOOK2, CALB1, NELL2, MAFB, APH1A, GRM7, CCND2, RTN1, NPY, CDH4, NBEA, CACNA1D, PROX1, TFAP2C, ID2, TSPAN4, ZIC4, NRXN3, GNPDA1,
DLEC1, LHX6, GBX2, LHX9, FZD9, ILF2, ROBO2, DUSP6, FOXC1, NPAS2, SRGAP3, UNC5D, DCX, SYT4, BTRC, TENM4, CACNG3, SHOX2, KIRREL3, DOT1L, ISL1, SATB1

Transcription factor: TBR1 (T-box brain transcription factor 1)
